# lymphedema-distichiasis syndrome

Organism: Homo sapiens
Source: Alliance of Genome Resources disease annotations
Evidence codes: IAGP association of genotype and phenotype

A syndrome characterized by lymphedema of the limbs and double rows of eyelashes that has material basis in heterozygous mutation in the FOXC2 gene on chromosome 16q24.1.

Associated genes (1):
- FOXC2 (forkhead box C2): implicated, IAGP

Identifier: DOID:0111509
Synonyms: hereditary lymphedema-distichiasis syndrome; LPHDST; lymphedema with distichiasis
Parent terms: is a autosomal dominant disease; is a syndrome; is a lymphedema
